# CCCUUGG

Organism: Gallus gallus
Source: miEAA, miRBase Seed family mature

microRNAs (1):
gga-miR-7443-3p
